Transcription factor: SIM2 (SIM bHLH transcription factor 2)
Species: Homo sapiens
Database: ChEA3 tissue library, adipose
Content: genes co-expressed with the factor in samples of this tissue

Co-expressed genes (300):
AIPL1, CREG2, CA13, XKR6, YWHAQP5, CNGB1, GAD2, CCDC144CP, RTEL1P1, GPR22, NINL, STX1B, MED12L, AC073065.3, BMPR1AP1, FOXL2NB, SLC38A11, KPNB1, RALYL, CES3, SYT5, TVP23A, RP11-583F2.1, LIPH, PCDHA5,
PRLHR, TMPRSS3, TLR10, CAMK2B, TEX21P, CACNG2, PLCE1, RP11-503N18.5, RP11-617J18.1, PPARA, SLC17A8, USP49, TFAP2C, CYP4F3, EPPK1, PAX6, AHDC1, KCNJ2, KICS2, PAX1, IFT56, CYP1A2, GCNT4, IL5RA, ZNF678,
PRRG3, ONECUT2, TRIM41, PDE6B, RP11-229P13.2, GPR135, AP000925.2, EEF1A1P14, OCLN, DLX6, EXPH5, NPAS3, AMER3, NT5DC3, ACSL6, TBX5, NRXN3, MOGAT3, COG7, ERVMER34-1, ST7L, H4C15, FANK1, GAREM1, SKIDA1,
APOBEC3D, ZNF570, SNX27, SCN3B, SLC35F1, PAX5, RUNX3, RP5-994D16.11, OSBPL6, TGIF2, ANKS1B, AC073055.2, FAM110B, ADH6, CTSLP2, EYA1, SHC4, HINFP, HEPACAM, P2RX4, SYT14, CHIC2, COMMD4, AL513523.1, AL513523.2,
LRRC69, CEP41, EFCAB3, CARMIL1, PCDHGA10, PDZD7, SLC3A1, ABHD18, CPEB1, ASB15, LDB3, WDR31, B3GNT7, SERTAD4, NPFFR1, RND2, AMMECR1, MMS22L, ZNF584, APBA1, PXMP4, HS3ST2, GINS4, SHANK2, GABBR2,
LRRC4C, SLC4A8, SLC35E2A, MYO9A, CDH7, BTBD7P1, ZDHHC2, RP11-480O10.2, PDE10A, KSR2, CTD-2369P2.10, SRGAP1, CDH15, NUDT6, AC000367.1, TOX4, SRCIN1, ATP1B2, ARID3A, CSMD1, CCNI2, RP11-350G24.2, BMPR1B, KLHL7, EGLN3,
DNMT3A, RAB21, SMG1P7, PITX1, TBR1, PTS, SLC14A1, DAPP1, RPS7P4, ZNF100, CNTLN, KCNJ5, KAT7, RP11-334E6.2, SH2D4A, RAP2C, TNFRSF13C, Z97634.3, SLC1A6, KLHL8, REEP1, RIPPLY3, RIC3, PCDHB9, RP11-93O17.2,
KIAA1210, LLNLF-187D8.1, RPS2P45, RAD52, TMCO6, CELF4, SRSF6, CNR2, SHOX, RP11-473P24.2, MARVELD3, ANK3, TMEM134, CACNB4, SLITRK5, FAM234B, PCNX2, GNAZ, CENPQ, ACVR2A, HMGN1P14, TRNT1, MPZL3, SPATA17, TKFC,
TTC7B, TTC9C, ZNF527, PDGFA, ISG20, PLEKHA3, REX1BD, WDR43, GRM3, ERCC4, NCALD, ZNF578, SLC15A1, DSTYK, PDZD8, IPO9, RP11-628J14.1, ZNF286B, PAK3, ANO5, AP4S1, KXD1, RPS3AP46, CNKSR2, TTLL5,
GJD2, S100PBP, ZNF26, HAUS5, EFCAB11, PYGO1, MTTP, ZNF268, INPP5F, HIVEP3, SYT12, AFMID, PIAS2, ZNF284, GDPGP1, LYRM4, ZNF70, KRABD5, UBTFL9, RAD51C, CDKAL1, SAG, RP4-569D19.5, SLC41A2, PIGR,
COA6, NEUROD2, FGD1, KBTBD7, SUSD6, MGAT4C, CHST5, FBXL17, TIMM29, CACNA1D, ZNF414, KBTBD4, CD226, GPR35, IKZF3, PRRT2, PHIP, ZNF568, EDA2R, BIRC5, RPGRIP1L, SNRPD1, ZNF66, MRPS23, FAM110D,
PIGX, OTUD7B, NMD3, TNFSF13B, VPS33A, E2F3, TRIM59, MS4A10, SENP2, HOXA5, MTA2, DDX52, FBXO48, SPATA4, TMEM41A, IFT88, BUB1B, PCDHB1, SCYL3, HNF1B, RBM23, EIF5A2, RAB12, U2AF1L4, PARD6B
